# regulation of chromatin silencing (GO:0031935)

Organism: Danio rerio
Source: FishEnrichr library GO Biological Process GeneRIF Predicted zscore
Set type: genes predicted for the term from their co-expression with genes already linked to it

Genes (67):
ajuba, alcamb, arf1, cad, carm1, ccnd1, cdc25b, cdk1, cdk2, ddx39ab, dkc1, dld, dvl2, elavl1a, esco2, etv4, ezh2, fbl, fgfr1a, foxc1a, frem1b, fzd7a, gpc4, gspt1l, hcfc1a,
hdac1, her1, hoxd4a, id1, igf2bp1, lamb1a, meox1, metap2b, msna, ncaph, nolc1, nusap1, pard6gb, pcna, pes1, plod1a, prim1, psenen, rac1a, rarab, ror2, ruvbl2, ryk, sae1, selenoh,
slc43a1a, smarca4a, smo, snai1a, snu13b, sox19a, ssrp1a, sulf1, tp53, ttk, utp25, vangl2, wdr18, wls, wnt5b, yap1, ybx1
